ANTXR2
Homo sapiens, miEAA, NPInter mature

microRNAs (3):
hsa-miR-136-3p hsa-miR-186-3p hsa-miR-548c-3p
